Organism: Homo sapiens
Source: Harmonizome dataset Virus MINT Protein-Viral Protein Interactions
Set type: viral protein
Association: protein-viral protein associations from curated protein interaction studies
Measurement: association by literature curation

Genes (267):
ACLY, ACTN1, ACTN2, AEBP1, AFDN, AGRN, ALG13, ANKRD12, ANKRD28, ARFIP1, ARFIP2, ARHGEF28, ARHGEF6, ASXL1, AXIN1, B2M, BCAN, BCAR1, BCKDK, BCL2A1, BCL6, BEND5, BEND7, BIN1, C1orf94,
C7, CADPS, CADPS2, CALCOCO2, CBY1, CCDC66, CCHCR1, CCN2, CD5L, CD68, CDC23, CELSR2, CENPC, CEP120, CEP152, CEP250, CEP63, CEP68, CEP85, CFAP100, CFP, CHPF, COL4A2, CORO1B, CREB3,
CSNK2B, DCAF6, DDX3X, DDX3Y, DEAF1, DES, DLAT, DNAJA3, DOCK7, DPF1, DPP7, EEF1A1, EFEMP1, EFEMP2, EGFL7, EIF1, EIF4ENIF1, ELAC2, FAM120B, FAM135A, FBF1, FBLN1, FBLN2, FBLN5, FBN1,
FBN3, FES, FHL2, FIGNL1, FLAD1, FN1, FRMPD4, FRS3, FTH1, FUCA2, FXYD6-FXYD2, GAA, GAPDH, GBP2, GFAP, GIN1, GLYR1, GNB2, GOLGA2, GON4L, GPS2, GRN, HIVEP2, HNRNPK, HOMER3,
HOXD8, HSFX2, INF2, INO80E, ITGAL, ITGB1, JAG2, JUN, KANSL2, KHDRBS1, KIAA1549, KIF17, KIF7, KPNA1, L3MBTL3, LAMA5, LAMB2, LAMC3, LDB1, LIMS2, LMNB1, LPXN, LRRC7, LRRCC1, LRRTM1,
LTBP4, LZTS2, MAGED1, MAPK7, MEGF6, MEGF8, MLXIP, MMRN2, MOB1A, MORC4, MORF4L1, MSANTD3, MT-CO3, MVP, NAP1L1, NAP1L2, NCAN, NDC80, NEFL, NEFM, NELL1, NELL2, NEXMIF, NFE2, NID1,
NID2, NOTCH1, NR4A1, NUCB1, NUP62, OBSCN, PABPN1, PAK4, PARP4, PARVG, PCYT2, PDE4DIP, PDLIM5, PFN1, PICK1, PKM, PKNOX1, PLEKHG4, PLSCR1, PMVK, PNPLA8, POU3F2, PPP1R13L, PPP4R3B, PRRC1,
PSMA6, PSMB9, PSME3, PTPRN2, RABEP1, RAI14, RASAL2, RBM4, RCN3, RINT1, RIPOR1, RNF31, ROGDI, RPL18A, RRBP1, RSPH3, RUSC2, SBF1, SDCCAG8, SECISBP2, SEPTIN10, SERTAD1, SESTD1, SETD2, SF3B2,
SHARPIN, SHFL, SIAH1, SLC31A2, SLF2, SLIT1, SLIT2, SLIT3, SMURF2, SMYD3, SNX4, SORBS2, SORBS3, SPICE1, SPOCK3, SPON1, SRPX2, SRRT, SSX2IP, STAB1, STAT3, SYNE1, SYNPO2, TAF1, TASOR2,
TBC1D2B, TBXAS1, TGFB1I1, THAP1, THBS1, TMEM179B, TMEM63B, TMF1, TMSB4X, TP53BP2, TRAF3IP3, TRIM23, TRIM27, TRIO, TRIOBP, TRIP11, TSPOAP1, TUBB4B, TXNDC11, UBA3, UBASH3A, UBQLN1, UBQLN4, USHBP1, USP19,
UXT, VCAN, VIM, VPS52, VPS9D1, VWF, XAB2, XRN2, YY1AP1, ZBTB1, ZCCHC7, ZHX3, ZMYM2, ZNF281, ZNF410, ZNF646, ZZZ3

Gene list: Q9WMX2
viral protein derived from Hepatitis C virus genotype 1b (isolate Con1) (Virus MINT)
